Gene list: PMC2263022__F6
Species: Homo sapiens
Database: Harmonizome dataset PFOCR Pathway Figure Associations 2023
Description: Superposition of 'omics' data on maps (Pathway Figure Optical Character Recognition, )
Study: PMC2263022
Link: https://pfocr.wikipathways.org/figures/PMC2263022__F6.html
Set type: pathway

Genes (10):
APC, TRAF4, CENPF, CENPE, CENPA, BAX, XPC, PCNA, TTK, ATM
